Organism: Homo sapiens
Source: ChEA3 tissue library, innate immunity
Content: genes co-expressed with the factor in samples of this tissue

Co-expressed genes (300):
RHOB, OTUD1, MOAP1, SLC19A2, SOWAHC, B3GNT5, EIF2AK3, KLF10, EAF1, RALGDS, LONRF3, EGR1, MAFF, KBTBD8, KLF2, EGR2, KLF6, EGR4, SLC2A3, ZNF316, RGCC, AXIN1, SOX13, CAMSAP1, KLF4,
RUSC2, SH3BP5, ATF3, DDX3Y, HBEGF, CHMP1B, HIC2, RASGEF1B, FOSB, ADORA2B, ZSWIM6, TSC22D2, WDR45B, KPNA4, RAB7A, TATDN1P1, NFKBIZ, MAPK6, MARK2P17, HAPSTR1, FOS, TRIO, SBK3, BHLHE40, CTSLP8,
RARA, BAG3, RP11-392A14.9, NPC1, GEM, TAB3, UBTD2, AQP5, TULP2, FEM1B, EDN1, MAFK, ARC, AGFG1, GATAD2A, GTF2IRD1, PPP4R3A, JOSD1, BRD1, KDM6B, CLK1, SKI, USP36, PI4KAP2, ARRDC3,
TMEM273, ZMIZ1, FAIM2, MAST2, CCDC93, CYB5D1, ZBTB21, NR4A1, JUND, GPCPD1, SPAG9, PTPDC1, SLC25A25, RNF141, PPP1R15A, EGR3, ZNF331, FAM53C, MNT, PNPLA8, MAPK7, CSF1, DUSP1, OXSR1, CPEB4,
IRS2, RP11-452K12.6, LIPN, TPM4, DVL3, CRY1, AQP2, GABARAPL1, CELA2B, MAP4K3, LIF, MIDN, KLHL21, PURB, VPS37B, HIC1, SGK1, AF001550.9, NRIP3, RPL23AP93, ANKRD29, CCNL1, RAB1A, DDIT3, FAM89A,
ETS2, BCAR3, TNFSF15, NR4A2, GAS2L3, EIF5, FAM131A, CBARP, ZBTB43, JARID2, PARP6, MUC5B, DUSP8, JAKMIP2, PLXNA3, RP11-297K7.1, SERINC2, CSNK1D, MYADM, SS18L1, THBD, DBH, EEIG2, ADNP2, TXNRD1,
GDF15, KRT4, ZFAND5, ZFAND3, FABP3, HSPD1P11, SH3RF3, CEP170B, AC005943.2, TRIM3, RYBP, HK2, RP11-631M6.3, CHRM4, KIFC2, RIOX1, UBN1, ERRFI1, SCML1, SOX15, CHD1, RTN4R, ACSL3, PNMA6A, JMJD1C,
RABGEF1, CDV3, STON2, TGIF1, TLNRD1, RCOR1, DNAAF9, SLAIN2, FBP1, RHEB, ZBTB1, RRAGD, ALS2CL, AC069257.6, IER2, THRA, PER3, GPATCH2L, LMOD2, RP11-63P12.2, MAP4K5, TRAK1, SQSTM1, RP11-47G11.2, ATP6V0D2,
RP11-261B23.1, MEX3D, HS3ST2, HAVCR1, SPIRE1, LRRC8A, NDEL1, CDC42BPB, TNFSF14, GARIN4, DZIP1L, ZCCHC14, SIPA1L2, LYVE1, CILP2, RP11-437B10.1, PHLDA1, SHB, FAM193A, CDC42EP3, ZRANB1, ZFP36, ZNF274, STARD8, NFIL3,
AQP12B, RTN4, DVL1, PHACTR1, FLCN, PRKAG2, MARK3P3, TRIM39, RP11-157E21.3, TLE3, TIPARP, ABL2, PLCXD1, EPC2, TENT4B, PLEKHG2, UBAP1, SPTBN4, AGTPBP1, BTG2, CHMP4BP1, NCOR2, PHRF1, ZSCAN31, AKIRIN2,
ARHGEF7, MACO1, PACS2, TRPM5, SBDS, TANC2, MNMIP1, RBM15B, ARL4D, CHMP2B, OCRL, PPP1R26, RPL9P29, DNAJB2, PLPP3, FAM219A, DYNLT4, EID3, RB1CC1, SNRK, PKD1P6, STON1-GTF2A1L, GPSM1, RAB22A, AKT1,
TBC1D12, STAC, RP11-120K18.3, LTBP3, HTRA4, PLK3, TSKU, IFRD1, CAP2P1, SFPQ, NAF1, SACK1G, PPARG, RGPD6, CXCL2, ARRDC4, CIRSR, NSMF, SGSM2, TRMT5, RHBDF1, NPIPA1, FOSL1, C17orf107, JUNB

Transcription factor: JUN (Jun proto-oncogene, AP-1 transcription factor subunit)
